Organism: Rattus norvegicus
Source: miEAA, GO Annotations indirect mature

microRNAs (3):
rno-miR-125b-5p, rno-miR-29b-3p, rno-miR-124-3p

microRNA set: cellular response to vitamin D (GO:0071305)
